Organism: Macaca mulatta
Source: Gene Ontology annotations
Aspect: biological process
Evidence codes: IEA electronic annotation; ISS sequence or structural similarity

Genes annotated directly (1):
- SOX9 (SRY-box transcription factor 9): involved in, ISS

Genes annotated directly: involved in, IEA (11):
- CHADL (chondroadherin like)
- GREM1 (gremlin 1, DAN family BMP antagonist)
- GDF5 (growth differentiation factor 5)
- NKX3-2 (NK3 homeobox 2)
- SNAI2 (snail family transcriptional repressor 2)
- TGFBR1 (transforming growth factor beta receptor 1)
- PTPN11 (protein tyrosine phosphatase non-receptor type 11)
- ADAMTS12 (ADAM metallopeptidase with thrombospondin type 1 motif 12)
- EFEMP1 (EGF containing fibulin extracellular matrix protein 1)
- ADAMTS7 (ADAM metallopeptidase with thrombospondin type 1 motif 7)
- CCN4 (cellular communication network factor 4)

Further genes annotated to more specific terms (2):
RFLNA RFLNB

GO term: negative regulation of chondrocyte differentiation
Any process that stops, prevents, or reduces the frequency, rate or extent of chondrocyte differentiation.
Identifier: GO:0032331
Synonyms: down regulation of chondrocyte differentiation; down-regulation of chondrocyte differentiation; downregulation of chondrocyte differentiation
Parent terms: is a regulation of chondrocyte differentiation; is a negative regulation of cell differentiation; is a negative regulation of cartilage development
Regulates: negatively regulates chondrocyte differentiation
Child terms with annotated genes: negative regulation of chondrocyte development (2)
